Organism: Arabidopsis thaliana
Source: Gene Ontology annotations
Aspect: biological process
Evidence codes: IEP expression pattern; IMP mutant phenotype

Genes annotated directly (2):
- OCT1 (organic cation/carnitine transporter1): acts upstream of or within, IEP PMID:26905725
- RMV1 (Amino acid permease family protein): acts upstream of or within, IMP PMID:26905725

GO term: cadaverine transport
The directed movement of cadaverine, 1,5-pentanediamine, into, out of or within a cell, or between cells, by means of some agent such as a transporter or pore.
Identifier: GO:0015839
Parent terms: is a nitrogen compound transport
